# immunodeficiency

Organism: Homo sapiens
Source: Enrichr library OMIM Disease
Set type: genes associated with a disease
Resource: http://www.omim.org/downloads

Genes (28):
- PTPRC (protein tyrosine phosphatase receptor type C)
- CD40LG (CD40 ligand)
- DNMT3B (DNA methyltransferase 3 beta)
- IKBKG (inhibitor of nuclear factor kappa B kinase regulatory subunit gamma)
- PNP (purine nucleoside phosphorylase)
- ADA (adenosine deaminase)
- FOXN1 (forkhead box N1)
- NFKBIA (NFKB inhibitor alpha)
- RAG1 (recombination activating 1)
- RAC2 (Rac family small GTPase 2)
- CD3D (CD3 delta subunit of T-cell receptor complex)
- DCLRE1C (DNA cross-link repair 1C)
- LAMTOR2 (late endosomal/lysosomal adaptor, MAPK and MTOR activator 2)
- CD79B (CD79b molecule)
- CD3E (CD3 epsilon subunit of T-cell receptor complex)
- SP110 (SP110 nuclear body protein)
- IL2 (interleukin 2)
- NHEJ1 (non-homologous end joining factor 1)
- CD247 (CD247 molecule)
- IL2RG (interleukin 2 receptor subunit gamma)
- STAT5B (signal transducer and activator of transcription 5B)
- AICDA (activation induced cytidine deaminase)
- CD40 (CD40 molecule)
- CD3G (CD3 gamma subunit of T-cell receptor complex)
- UNG (uracil DNA glycosylase)
- TNFRSF13B (TNF receptor superfamily member 13B)
- RAG2 (recombination activating 2)
- IL7R (interleukin 7 receptor)
